AC002115.5
Homo sapiens, miEAA, NPInter mature

microRNAs (3):
- hsa-miR-136-3p
- hsa-miR-370-3p
- hsa-miR-6893-3p
